microRNA set: Becker Muscular Dystrophy
Species: Homo sapiens
Database: miEAA, HMDD precursor

microRNAs (2):
hsa-mir-34c hsa-mir-708
